Set: nucleic acid binding (part 1 of 2)
Species: Homo sapiens
Database: Harmonizome dataset GO Molecular Function Annotations 2015
Description: Interacting selectively and non-covalently with any nucleic acid. (Gene Ontology, GO_0003676)
Link: http://amigo.geneontology.org/amigo/term/GO:0003676
Set type: molecular function

Genes (3710):
NCOA5, ZMYM1, GBX2, PITX2, NR1H2, TERT, H3-5, RRP36, H2BC12, NOVA1, MCM7, ZBTB38, RPUSD4, VEZF1, KRI1, SMAD5, ZNF773, ELF1, RAD51, SP140L, H2AJ, GATA2, CSTB, RNASE6, KLF3,
DLX3, SERBP1, SND1, ZBTB37, NOSIP, SUV39H1, TTC5, MKRN2, METTL14, NANOS1, SMUG1, HMGA2, ZNF860, GPATCH2, METTL16, TOX3, PURA, BOP1, EP300, SAFB2, SLBP, H1-4, NKX6-1, ZFP90, BASP1,
SOX2, ZBTB33, DDX31, PAX9, CS, DMC1, MYBL2, NHLH1, ASCL4, DDX28, POU2F1, RPA1, NR0B1, RPS24, NFIX, FOXA1, ZIK1, ZSCAN10, BUD23, RCAN1, ZNF181, PPIA, RABGAP1, FOXA2, MAK16,
TBX21, MLLT10, ZNF112, ZNF99, MTDH, NR1D1, RPL19, CENPT, CALCOCO1, UNC50, EIF3G, GLRX3, HSF4, APOBEC3B, TINF2, BHLHA15, MCTS1, MRPS35, ORC3, MRPL13, ZBED4, ZNF565, CERS4, SOX10, EXOSC10,
SMARCA5, NSUN4, RRS1, LLPH, SLC25A11, E2F2, TERF2, DKC1, JARID2, ZBED8L, E2F1, RACK1, ZNF277, ZNF772, ZFP57, ZNF461, GSX1, HSPE1, ZNF765, ANXA1, ZNF493, RPL10A, PUF60, FBXO21, NOL6,
SREBF2, KMT2A, WT1, TFPT, GABPB1, ETV7, IRX5, UTP4, RAD1, TRIM56, UNK, TRMU, ASCC3, DPF2, SREBF1, NAA15, EWSR1, ZEB2, IGF2BP2, ZNF296, SRFBP1, FOXB1, CHD1, KRABD4, PRDM9,
STAU2, ZNF230, TGIF2LY, ZNF605, MAP1S, ZC3H13, OLIG3, IRF1, CREB3, NKX2-6, ZNF221, ZNF195, ZRANB3, TGIF1, CDX1, C1D, HNRNPA2B1, NR5A1, PRDM5, SOHLH1, EEF1B2, HELB, SMAD1, POLR2K, RARA,
MEX3A, ZNF714, ARID2, APOBEC2, ZNF532, RPL36, SNRPD2, HNRNPD, SRP9, NUDT21, PBX4, PES1, PARP1, SCRT1, YARS1, ZNF587, TCOF1, FSCN1, POLE2, ARID5A, NFATC1, PEG10, TNF, UTP15, ZNF771,
ZNF267, ELOA3DP, NR4A3, RPS3, RBM18, BTAF1, ACTN1, PATL1, RPS19BP1, CORO1A, CSDE1, GATA6, RAD54L, ZNF423, KAT6B, SOX11, NPAS3, HLTF, CASC3, E2F8, EIF1AD, ABTB1, DDX39A, SCMH1, XRN2,
BCL11B, STOX1, CHTF18, NKX2-2, ANKRD1, GMEB2, LSM11, CSTF2T, ZNF7, OVOL1, RNASE13, MRTFA, ZNF639, TADA2A, TNP1, SART3, ZNF787, TCF7L2, BAZ2A, LSM14B, PLAGL1, EIF1, ZSCAN4, DCD, EIF2D,
LOC81691, HJURP, KMT2C, AIRE, POLR2E, TENT4B, H1-7, DDX5, PUM3, FOXO1, SSB, ZNF676, NTHL1, ZNF510, NFE2L3, CAVIN1, DAP3, TUFM, ZNF691, RBM4, ZNF692, HOXB9, SYNCRIP, MRPL11, HNF4G,
ONECUT3, MTO1, ZNF502, ZNF790, RRP8, DIDO1, ZNF426, LARP1B, ZBTB6, RHOXF2, GATB, ZSCAN26, TBX1, HEXIM2, GNL3, JCHAIN, ARID3B, ZFP3, SRPK2, ANKRD17, MRM3, GTF2H5, RPL10, ZNF273, NOP58,
ZNF646, SAP30, SUZ12, ZNF213, GTF2IRD2B, STIP1, MLXIPL, FOXG1, GTF2A1L, TAF12, ZNF135, TRUB2, HADHB, AEN, RNASET2, KRABD2, ESRRA, NEUROD4, TLR9, ELAC2, TFAP2A, MRPL42, FANCM, ZNF343, HEY2,
PRDM7, TNRC6B, H1-0, SOX12, EIF4G2, ERI2, OTX2, ZNF708, NCBP2, ZCCHC12, EXOSC4, TCEA1, SIRT1, TBX6, STAT1, CRYZ, NR2F2, SARS2, IMP3, ASCL3, KLLN, ATF6, REXO4, GPATCH8, SLTM,
CSRP1, FAAP100, POLB, HSD17B10, RNF11, CDX4, BSX, SERPINA3, ZFAND5, MAPK1, SOX30, UPF1, NOC4L, ING2, VIRMA, NRL, DHX37, POU1F1, MTOR, CBX7, POLR3H, DMRTA2, BAG4, POLA1, DIS3L,
MRPS14, ZNF623, TAF4, HOXC9, MLH1, XRN1, HNRNPH1, TBR1, EBF2, SETDB1, MRPL58, ASXL2, RPL30, MRPS30, HOXC5, RPL3, NRIP1, FXR1, ZNF366, ZNF516, ZFP41, OTUD4, ZNF180, TAF1D, HIVEP3,
RPS3A, ENPP1, KDM6B, TOP3B, H2BC15, STAT6, ZNF729, HMGXB3, RPS4Y1, RBM33, RPL15, RPL14, SOX7, RPL36A, ZNF420, SNRPD1, STAT5B, PQBP1, TERB1, THOC5, DOT1L, REV3L, MIER1, U2AF1L4, RC3H1,
CLK3, PKNOX1, RFX4, ALDH6A1, POLG, ZNF843, TCF7, PAPOLA, TFCP2L1, ZFY, HNRNPK, POU5F1B, ZKSCAN8, ZNF217, SUV39H2, POLM, ZNF138, ZBTB49, ZNF266, BNC1, ZNF280D, HES5, SCAND3, BRIX1, ZNF821,
ZNF33B, CHD6, OASL, MTRFR, MSI1, ERCC6L, DDX21, ACD, H1-1, RNASEH2A, EIF1AY, ZNF117, HOXC8, CTCF, LRRC47, PRMT5, PUS7, YAP1, CERS2, KLF17, TNP2, SORBS2, ZNF444, SNRNP200, PAXBP1,
SP110, ZBTB42, HSP90AB1, ZNF84, PDAP1, BPTF, KIF4A, DNASE1L3, UBE2I, DHX35, UHRF2, TIGD1, THAP4, ZNF480, RFC1, ZNF879, NUPR1, CREB5, EIF3H, MAZ, AKNA, APOBEC3F, AIFM1, ZNF526, DNASE1L1,
DEDD, ARF1, RALYL, TGIF2LX, ZNF358, RPL37A, SNRPA, FOXN2, RPL7A, PABPN1, BAZ2B, EXD1, HEATR6, NR1D2, PRP4K, ZNF41, MSX2, MRPL32, PELP1, PURG, H1-2, PSMC3IP, SPIB, ZNF234, ZFP82,
YTHDC1, RUNX2, MKRN1, RAVER1, THG1L, ZNF626, HASPIN, CERS6, ZNF654, ATXN1, YEATS4, CENPC, NARS1, HR, POU2AF1, HES4, TRPS1, EXOSC8, ZNF737, NARS2, MBNL2, ZNF667, GATA4, CHD4, ZNF215,
FASTKD5, EIF5A2, FOXK2, CDK11B, LMO4, MAFK, CPSF6, FOXD4L3, RAD51C, CSDC2, EIF4G1, RPLP0, ZNF143, GTF3C1, SNRNP35, ZC3H7B, AGO3, FARSB, ERCC1, SMG1, IRX4, ZBTB9, DDX10, MTREX, ZNF37A,
KHDC1, PRDM1, CBX6, HEXIM1, HNRNPH2, MEOX1, HENMT1, RAG2, BACC1, NKX3-2, MBD3, RFX8, ZFP36L2, MLF1, TIAL1, SIX5, MDH2, ZC3H15, POU4F2, PSMC1, CWC15, TCF25, NELFE, GPANK1, SRRM4,
ZNF471, H1-8, EEF1A2, ZNF280B, KRR1, MIER2, CREBZF, CENPW, HNRNPM, SARNP, CSTF2, RERE, RYBP, ZNF547, LHX9, TAF15, EBNA1BP2, RBBP7, H2BC13, GMEB1, CELF1, DBR1, RNASE8, RRP9, DDX47,
ZHX1, POU6F2, CGGBP1, ALKBH5, PRM2, ZNF730, RTF1, TBX2, EIF3L, OAS1, SSH2, CIART, PDCD5, DDX1, EBF1, ADD1, ZNF600, NEUROG2, FOXI3, BTF3, NFRKB, THAP7, RNF10, ZKSCAN7, ZNF98,
TSLIG3A, REXO2, GSC, KDM3A, ERCC6, RPP30, POU5F1, SRSF6, ZNF154, DUS3L, CHRAC1, CLIP1, H2AC21, PNLDC1, OSR1, ZNF506, ZNF497, HIVEP1, ZBTB20, ZNF583, RBMS1, PTRH1, KDM5D, RAX2, AKAP8L,
POLRMT, BRD9, DHX8, TFCP2, DQX1, ERCC2, APEX2, CCDC124, FAM170A, POLR1D, FEZF2, CIRBP, ZNF24, ZNF696, ZNF697, CAMTA2, ETS2, RNF20, RPL26, LMX1B, TWIST2, EIF4A3, ZNF611, DMRTC2, TEAD1,
METTL3, RPL18A, MSH4, ZNF280C, CPEB4, TAF7L, ZNF90, ASH1L, RPL35A, STAT4, ZNF284, ZNF688, ZNF26, CREB3L2, LARP4, ERCC5, NHEJ1, DLX5, DIS3L2, ZEB1, RANBP2, ACTL6A, TOP1MT, VPS72, RAD23A,
EIF4B, AGFG1, FOXO3, ZFP28, MED1, SAMHD1, GSC2, CCDC137, FOXM1, BMAL2, TMPO, DGCR8, NR2E1, ZNF148, ZNF518B, MSC, ZCCHC8, NKX2-4, LSM1, SLIRP, RPP25, TWF2, TBL2, ZNF836, CISD2,
KDM1B, LMO2, ZNF716, MRPL9, KCNIP3, RAE1, LDB1, ZNF324, TMEM18, HNRNPL, RCOR3, ZBTB7B, EME1, HNRNPCL1, PRM1, SIN3A, UTP14A, ALYREF, THAP1, MND1, TENT5A, UHMK1, MAP3K20, SFSWAP, TRMT10A,
CEBPG, NOL3, H2AC1, EGR1, ZNF219, ARRB1, SSX3, BCL6B, RBM8A, CCAR1, RPF1, ZNF517, PRDX1, MPHOSPH10, ORC4, RADX, ASXL1, ASXL3, GDI2, SUPT3H, KRT18, IREB2, LHX6, MRPS12, RPUSD3,
POLR1G, ZNF479, ZSCAN32, NYNRIN, RBM15B, MTRF1L, ARIH2, ZSCAN5A, RARS1, ZFP36, GRB7, PROP1, LRWD1, MRPL1, THRA, ETV5, ZBTB8A, SMARCAL1, CELF6, DDX49, IKZF2, RTCA, ZNF141, SATB1, ZBTB26,
CEBPD, ZNF816, PTCD1, SRSF8, ESRRG, PKM, SOX8, PARP4, CEBPA, ZNF189, ZNF527, NME1, FAM50A, VAX1, ZNF417, ZNF408, DDIT3, ZNF347, RALY, ZNF592, MITF, SUPT16H, IMMT, ZNF263, TBL1X,
ZNF33A, CSTF3, PARPBP, XPA, RBPJL, RBM44, MCM3, H2AB1, MCM9, IRF7, RPL32, ERCC3, FAAP24, EGR3, FKBP4, ZNF615, TOX2, POLR1A, MYF6, EVX1, H2BC9, SYNE1, DEK, ZNF385B, ZNF573,
RPL12, RCC1L, DDX53, MEIS2, DNMT1, ZBTB1, DMBX1, KHDC4, STXBP1, ZBED11, EXO1, SNUPN, BZW1, RAN, DDX42, EARS2, ARHGAP35, GTF3C5, TFDP3, ZNF805, RBMS3, ISL2, POLR1B, ZNF519, NFE2L1,
RBM7, ZNF763, GTF2F2, ZC3H8, IRF6, TAF7, MUC1, HMGN1, SMAD6, TNRC6A, NANOS2, BICC1, ZNF622, ORC2, TIMM50, TSG101, ETV6, HMG20B, LEUTX, ANKRD30A, GCM2, ZFP14, RXRG, TRMT6, ACTN4,
EZH2, ZNF827, MSX1, ZGLP1, TWNK, FLYWCH1, PRPF38A, RPL21, PFN1, ZNF680, ZFR, HOXC6, ZNF563, FTSJ3, FOXB2, BANF2, HIC2, YBX1, ZNF341, TAF4B, ZNF318, RPL7, ZBTB5, PRR12, RBPMS2,
VIM, ARID4A, DHX32, APEH, MRPL10, VAX2, CASP8AP2, CIITA, ZNF740, ZNF705A, RBM3, PTBP1, ETV1, PRDM12, EIF2AK2, SRSF12, PPARG, ZNF808, ARPP21, PTPN1, SOX18, SNRPG, HDAC5, BHLHE23, PCGF2,
HMGN2, BRD4, SOX14, SYNJ1, JDP2, SOD2, TDRD12, ZNF566, ADNP2, CBX4, MEX3B, COL14A1, ZBTB7C, ZNF705G, NHLH2, LHX2, GATAD2A, ZNF287, ZNF577, DCANP1, CCDC59, PABPC4, THAP3, SRSF11, ZNF718,
CELF2, ZNF777, RPL7L1, TDRKH, CGAS, HELT, CBFB, ZNF397, IRX3, REXO1, EBF4, KLF8, RSL1D1, SMC1A, ESR2, CLNS1A, PAX6, ZZZ3, GTF2E2, TFAP2C, ZNF562, RAI1, WDHD1, SRSF5, POLI,
GLMP, H2BC21, RBMY1D, FOXD4L5, PDCD11, GTF3A, ZNF883, MRPS28, RAD54L2, FOSL2, ZNF619, MKX, PCF11, RUVBL2, SRSF4, NUSAP1, BMAL1, RFXAP, VENTX, PPRC1, RPS23, ATF1, CPNE3, ZNF546, GATA5,
RBL2, ZNF382, SRRM1, TRMT2A, NSUN2, TRNAU1AP, ZNF528, RBM38, DDX24, ZNF503, RPL9, FOXP3, ZNF2, TOX, RFX3, DDX46, ZNF484, ZC3H11A, WDR75, MAFF, FEZF1, NFKB1, NOSTRIN, ZNF362, KLF16,
MIXL1, NKX2-8, TNPO1, MXI1, PRDM8, ZBTB11, DBF4, SF3B3, GLI4, SRBD1, TAF1L, ZNF433, SOX6, XRCC4, ZC3H14, TAF1C, CREB3L1, CC2D1A, UBFD1, MSH5, SHOX2, ZNF407, RBM6, NOP14, MATR3,
KIF1C, ZIC1, UHRF1, EEF1G, TUT7, PHB1, TRNT1, MCMDC2, ACAA2, BHLHA9, MEN1, MXD3, LONP1, DDX60, MIF4GD, RNPS1, ZBTB4, MRPL43, ZNF709, ANP32A, PA2G4, MCM6, CLSPN, RPN1, LHFPL6,
POP1, CTC1, RBM42, HIF1A, SP6, EIF3C, FARSA, RAD50, RBPMS, MYOD1, CBX2, FAU, UTP20, DNAJC1, BRCA2, HNRNPUL1, GRWD1, FOXE1, RFXANK, NCBP1, ISL1, DHX57, POU5F2, NUCKS1, ERI3,
RPL35, NRF1, TREX2, MIER3, ARID1A, EPAS1, ZNF70, RBM23, ZNF780A, ABCF1, MAP4, PRPF4, NFE2, ZNF496, HNRNPCL2, ETV2, RBBP6, ZBTB43, DDX25, ZIC4, MSH3, ZNF558, EVX2, GBX1, SF3B2,
HOXD4, PABPC3, ZNF598, HDAC2, SOX21, MRPS15, RBM43, TYMS, E2F6, POLL, NOP16, IMPDH2, GSPT1, TEAD3, FKBP3, DUT, EIF2B1, PTCD2, XPO5, CRY1, ZNF140, MED26, MRPS7, SRSF3, GPATCH1,
EEPD1, EXO5, THUMPD1, YWHAZ, ETS1, SCAF1, TFRC, RAD52, DLX4, NUFIP2, ZFAT, SUGP1, OAS2, ARNT, ZNF775, ZNF225, ZFP69, DNM1, ZIM3, FASTKD2, FOXC1, PPARGC1A, PBX2, ANXA7, RRP1,
TTC14, SF3B1, EXOG, CASZ1, ZNF133, HAND1, ESF1, ZNF679, NACC2, ZNF229, PUS3, MTERF2, A1CF, SLC3A2, SALL1, ZNF610, POLR2A, MACROH2A1, TBK1, SSX5, TLX3, MRPS9, SSX1, RFX2, ZFPL1,
HUWE1, IRF2, ETV3, ASCC1, CDKN2AIP, NOP10, ZIC2, DCP2, NFIB, SMG6, GPATCH3, SNU13, NIP7, PAX5, ZFP69B, MCM4, TARBP1, TBX22, BLZF1, INSM1, GFI1B, ZNF205, ZBTB40, ERF, MZF1,
TUT1, POLR2D, TRMT10C, ZNF207, ZNF677, DDX60L, SAP18, DYNC1LI1, SNIP1, MTIF2, ZNF791, ZNF430, DBX2, FOXR2, DDX39B, AHNAK, ZNF511, SIX1, ACR, TBL3, PHF5A, TAF5, SPTBN1, PLAG1, RPS20,
DDX43, PARK7, HSP90AA1, IFIH1, NANOS3, TOE1, OTP, XRCC5, SUMO1, ZNF114, ZBTB47, ZFP92, ZBTB12, NFAT5, HIVEP2, POLR1C, ZNF501, FOXD4L6, WDR46, NEUROD1, ROCK2, ZNF275, FERD3L, EHD3, ZNF660,
DNTTIP1, HEMK2, NEIL1, ZNF735, MEX3D, ZNF350, TTF1, RPF2, BCL11A, MARK2, GADD45A, ZNF568, IRX1, TCFL5, KLF15, ZNF618, NOP56, NR5A2, CCT6A, NEIL3, TOP2B, RBM20, DMRT1, PER2, EEF1AKMT1,
POLR3F, TDRD3, ATM, RNASE2, RCC2, HOXA11, HMGB3, TBX10, IKZF5, ZNF841, POLD1, SNRNP27, NAF1, USF2, SCG3, ZSCAN22, ELK1, SCRT2, SRPRA, TET2, ZNF175, ZNF483, POLE4, TWIST1, ZBTB41,
MOV10L1, ZNF672, HOXD3, VRTN, PPIB, SCX, PRRX1, ZSCAN31, H2BW1, KYAT3, SNRPB, ANG, PRDX5, DRGX, UPF2, CDC40, PRPF3, TCEA2, TRAF4, CITED1, THAP11, ISX, NOC3L, CDKN2A, DDX50,
LUC7L3, CTCFL, ATF2, ZW10, ZNF320, UTP6, NANOG, ATF4, ZNF862, H2AC14, TUT4, RCOR1, TIGD5, MBD1, TCF15, H4C7, MRE11, ZNF534, RAD18, PPIG, IRF5, SEC61B, ZNF354B, EFL1, RBM28,
ADAR, HEYL, ZNF80, SOX1, FOXO4, ZNF17, ZC3H4, DLX1, CMTR1, ZNF124, ZNF462, USF1, RBMY1A1, MRPL39, NXF3, MEIS3, BCL2, ZCCHC17, PALB2, ZNF575, PML, ZMYM4, MBD6, HMGN3, MYCL,
MED12, SCML4, ZNF579, MEOX2, CSRNP2, GEMIN5, ZNF443, NR1I3, DCP1B, GLI2, ZNF285, DBX1, SMC1B, MTF2, ZNF25, ZNF436, YTHDC2, CERS3, RNASE11, HOXD10, NUDT1, DICER1, TCF20, SOX4, TEF,
ZNF300, ZNF331, RBM22, TSHZ2, YWHAG, SMAD9, PTBP2, TEN1, NFKB2, RBMXL3, PHTF1, SPRN, MLXIP, PCDHGA9, ZNF703, ZNF564, BCL3, CREB3L4, BATF3, ZNF142, ZNF385A, ZNF169, ZNF513, PHC1, ZNF446,
ZNF233, ACTB, ZNF354C, CHCHD1, OLIG1, HEY1, NR4A2, MNT, ZNF812P, SERPINH1, ZBED5, ZNF257, ZNF544, AARS1, TBPL1, POLA2, SNW1, NSUN3, LRRC59, DAZAP1, HNRNPAB, NFIC, PSMA1, BRPF1, ZNF334,
MAF1, H2BW2, DCPS, DENR, HP1BP3, TSN, ZCCHC2, DNTT, SP1, RPL4, SNTB2, REPIN1, PUS10, THAP5, SYCP2, ZRANB2, RPA2, MIDEAS, SRSF7, PRKRA, HFM1, ZFP36L1, LSM4, PAX1, DHX58,
TSEN34, YBX3, H2BC3, E2F5, CRY2, ZNF22, PCNA, OVOL3, ZNF875, FLNB, RB1, KAT6A, MBD4, USO1, NLRC5, ENDOU, CCDC47, RBFOX2, TNS1, HNRNPC, EN1, NEUROG3, FSAF1, LIN28B, RPS8,
SPAG7, CPSF2, LGALS1, RTEL1, RMI2, RPL27A, TAF13, PBX1, ONECUT2, ZNF711, TIGD4, SOX3, SFPQ, UTP23, HELLS, SRSF2, CHD1L, HNRNPA1L2, HOXC12, NOM1, NKRF, ZNF664, PEG3, RPS4X, POLR3B,
YARS2, ZNF521, ZFAND3, METTL5, CDX2, DHFR, LRPPRC, SPATS2L, FASTKD4, CCAR2, UBN1, TNFAIP3, U2SURP, HEATR1, ZNF35, POLR2B, ZNF799, ZNF781, GLI1, MIS18BP1, KMT2D, WDR6, ARGFX, NPM1, ZNF784,
SNRPE, PPP1R10, H3-4, RPL13, BACH1, SKIL, NOP2, CEBPE, TDG, GZF1, PDS5B, RPL34, CPEB3, POLR1E, PAN2, MAFG, ANXA11, CNOT1, ZNF414, ZNF200, LIG3, DDX41, SCAF11, PPHLN1, MRPL44,
HNRNPF, G3BP1, EEFSEC, ILF3, RPA3, RNMT, UBC, ZNF649, GTF3C6, SWAP70, ZNF500, ZNF671, ZNF253, APOBEC1, SOX13, ZNF491, TET3, RORA, RFTN1, HOPX, EPPK1, RPS12, SP140, ZNF174, PRRX2,
CRX, DUX4L4, PIAS1, ZNF620, ZFAND6, ZNF470, TPD52L2, NR1H3, MRPL21, THRAP3, CAMTA1, ZNF732, DNAJC21, POLR3C, ARL6IP4, SNRNP70, ZNF211, NOL11, ZNF425, RNASE12, WRNIP1, HOXA7, ZHX2, ZNF689, JUNB,
PEBP1, EIF4E3, DR1, NAP1L4, HES3, HOXA10, NKX2-3, BRD7, RTL4, POT1, ERAL1, TXK, ZFP2, MACROH2A2, MXD1, MAGOH, HDGF, PNO1, DHX33, KLF12, ZNF543, NUP153, LSM14A, ZNF488, FOXQ1,
RRP1B, CLTC, FNDC3A, NCOR1, NKX6-2, ZNF160, NUDT7, ZNF682, RBPJ, S100A4, KLF2, MRPS24, POU2F2, DDX59, HMGB2, TES, FRG1, FEV, ZDHHC1, PHTF2, PRRC2C, MAF, WDR3, RNASE7, ZNF665,
POU4F1, CARM1, SETX, ZNF576, ZNF92, ZNF14, ZNF570, ZNF322, SRCAP, DDB1, SOX5, ZFPM1, RBBP4, FOXP2, ZNF367, ZCRB1, MAEL, MAFA, NONO, LSM2, ZNF581, POLR1H, ZNF224, H1-5, ZNF782,
FLNA, SRRT, HSP90B1, ELF3, ZNF789, AGO4, FEN1, CREB1, ELK3, RCAN3, ZNF431, HNRNPA1, NABP1, ZIC5, HOXD1, DRAP1, RPUSD2, ENPP2, SRP68, ZNF695, SETBP1, ALB, PRPF40A, IKZF3, LARP7,
XRCC2, HOXC4, IGF2BP3, ZNF449, ISG20, RPL8, PPARD, CRAMP1, MRPL20, RAD51B, ABL1, PROX2, HMX3, HSPA9, HDAC3, OTUD7B, KIN, NGRN, HNF4A, ARID5B, ZNF569, PAPOLG, SRSF10, RPTOR, MSN,
ZNF594, POU3F2, MPHOSPH6, ASCL1, HNRNPUL2, FOSL1, RPS18, TSLIG3B, KLF9, ZFP1, WRAP53, GFM1, DBP, ZNF184, HOXA2, ATP5F1A, ZNF32, CC2D1B, EIF3E, RPL39, ZNF182, MTPAP, ZNF749, DDX19A, PRDM14
